Organism: Homo sapiens
Source: ChEA3 tissue library, pancreas
Content: genes co-expressed with the factor in samples of this tissue

Co-expressed genes (300):
FZD10 RHOBTB2 MOCOS EPPK1 KRT83 CPS1 SPINK4 RP11-555K2.1 RP4-761I2.5 IGHVII-44-2 SAGE1 KCNJ18 MARK2P11 PPDPFL MED15P8 FAT2 MTCO2P12 ANKRD9 RP11-49I11.3 SCARA5 RP11-555K2.2 AC009477.7 CALML3 SPOCK2 LA16C-2F2.5
SERPINB3 IGHV7-40 WNT3A RASSF10 NOTCH3 RP11-666A20.3 THSD4 MSLN CTB-47B8.5 CTD-2135J3.4 CH507-42P11.8 MAFK PLEKHG4 SLCO1C1 IRX4 LAMB4 IGHVIV-44-1 KCTD15 CNR1 QRSL1P1 GHRHR QRFPR TYRL SERPINB13 RPUSD1
SLC7A5 MSLNL SMOX KRT17 FGF21 RP1-85D24.2 ARHGEF4 HR MTCYBP17 GPR141 MMP17 FSCN2 RPSAP51 CLEC16A RP11-379I19.2 FSTL3 INSL4 PRAP1 GRAMD1B LTBP4 RP11-597M17.3 AVPI1 ZNF750 RP11-49I11.2 RP11-754I20.1
RP11-719K4.3 HLA-U GPT2 CPA6 RBMXP4 FAM163A RP11-374M1.11 MFSD12 ZNF687 ITPKA MUCL3 RP11-86K22.1 KLK11 DMRT3 C9orf50 CELSR1 BAGE5 MEGF8 NOTCH1 DGKZP1 FA2H UPK1B OPLAH TIGD5 OR8K4P
TP63 YAP1 RP11-167P22.5 ZNF517 POLD2P1 CCDC97 NF1P10 ZNF219 FASN RP11-261C10.8 TP73 RP11-373A6.1 PALM UNC93B2 FXYD4 PRR12 DACT2 CNOT6LP1 ASPSCR1 RP11-495P10.9 RP11-666O2.5 RP11-666O2.4 CARD14 HGSNAT RP11-627K11.3
CBX4 PPP1R26 RP11-356I18.1 OPTC ZBTB7B NFE2L3P1 ADCY3 KRT17P3 CASKIN2 SHANK2 RPS26P45 SNRPD2P2 C22orf15 ZNF574 BUB1B-PAK6 ZFP64 DUOXA1 DOC2A ZNF865 NRARP NOTUM HSPA8P13 NKX2-1 IL20 FIZ1
KIF26A SIX5 SACK1H TMEM63B RP11-461G12.2 RP11-241F15.5 TTLL12 GJD3 SLC12A7 ZFP41 IGSF8 LAMA5 HP POLR3GP1 KLHL25 GPR153 PLA2G2A ASS1P11 RAET1G ESRRA FNDC10 FOXD4L4 CARNS1 KSR1 SLC26A1
INPP5E IRX3 ASLP1 AGRN RHOV ADARB2 FOXD3 BEGAIN RP4-738P11.3 TBC1D3K ADPRHL1 ANKRD20A5P ASS1 HAGHL STC2 INTS1 UBE2FP2 SLC6A9 CCDC78 SRCAP CTD-2026D20.3 RP11-1H8.1 MAVS EIF4HP2 TUBA3D
ALDH16A1 AKAP8P1 COX6CP18 SPDYE4 TRIM8 ZNF696 SLC1A5 RPL7L1P3 RPAP1 RP11-267M23.5 SH3BP5L TMEM250 RP11-15J10.9 TRIM11 CTA-963H5.5 ACTMAP RPSAP16 ATG9A RNF44 ZNF768 TRIM65 BOK CT45A5 FPGS RPL7P14
RP11-21G20.4 JAG2 CT83 RNPEPL1 MTND4P33 CDIPT MAML1 SMOC1 RP11-84A14.6 ZFPM1 DLG5 MISP ANKRD20A17P CKMT2 NXPH4 FOXC1 NANOGP7 CEP152 SOX12 TRIB3 TRIM29 JUP GAK RHOT1P1 VAV2
KRT17P6 RARRES1 ZBTB42 AGRP DHCR24 CYP4F27P ERF AP5B1 TNRC18 TRAF2 SPDYE19P CIC SPATC1 TGM1 VIT RP11-288C17.1 RP11-759F5.1 SLC6A14 SLC22A11 MYRF GRAMD1A ZNF646 SYNGR2 CTB-60B18.23 LRFN4
RP11-737O24.3 RP11-343B22.2 XYLT2 CD151 PMEPA1 ZNF213 DHCR7 OR6L2P RIMKLB PHETA1 BAHCC1 ASB6 S100A16 HSF1 SCAF1 WI2-2373I1.1 TPBG RPRM RTKN BCAM ITPK1 PLK5 GRID2IP GOLGA8A SLC6A15

Transcription factor: SP6 (Sp6 transcription factor)
